Transcription factor: GFI1B (growth factor independent 1B transcriptional repressor)
Species: Homo sapiens
Database: ChEA3 tissue library, liver
Content: genes co-expressed with the factor in samples of this tissue

Co-expressed genes (300):
MPP1, LANCL3, BTK, SLFN14, PRKAR2B, MTURN, RGS6, TBPL1, GRAP2, OR2W3, STON2, SSX2IP, NT5M, GATA1, INKA1, SCLT1, SMIM5, SH3TC2, NFE2, DNM3, P2RX1, RGS10, SLC8A3, AKAP19, HMGB1,
H2AC6, H2BC21, GP9, AP000705.8, GMPR, PSTPIP2, RP3-370M22.8, MARCHF2, ALOX12, TM6SF1, ASS1P1, GP6, MBNL1, SCFD2, LIMS1, UIMC1, PDE6H, CMTM5, MED12L, PIP4K2A, SNAP23, ACSBG1, BEND2, SVIP, ACRBP,
DCLRE1A, PF4, TRAPPC3L, ACCSL, PRR29, H3C10, MFSD2B, SH3BGRL, LGALS12, PTGS1, GP1BA, CTD-3214H19.16, SLC18A2, PTCRA, EFHC2, NCOA4, XK, PPBPP2, MAP3K7CL, ZNF271P, GLYATL1P1, CEP44, ARHGAP18, SNCA, AC006116.22,
TUBB1, TNNC2, CCT6A2P, TMEM40, CLK3P2, ENKUR, RP11-1180F24.1, RP11-142C4.5, CAVIN2, PXT1, F13A1, PIP4P2, H1-6, HBQ1, FRMD3, MPIG6B, NT5C3A, SPX, ARMC3, NRGN, LY6G6F, TREML1, VN1R110P, DDX11L1, NT5C3AP1,
METTL21EP, PTP4A2P2, BANK1, CPNE5, CCL5, GNG11, CXCR2P1, RP11-628J14.1, MLH3, SKAP2, RP11-578F21.9, GLYATL1P2, KIAA1586, FAM81B, ITGA2B, AGBL5, TUBA8, CATSPER1, DDX11L2, MAX, E2F6P4, ZNF185, PCP2, GNG8, WHAMMP2,
ANKRD55, ATL1, ARMC8, RP11-420K14.3, RP11-550F7.1, MOB1B, KIF2A, DYTN, GP5, RRM2P3, PLEKHA8P1, TRBV7-5, HACD4, RARRES2P4, GPR55, STMP1, SELP, PDCD10, SEC14L5, TPT1P4, RABGAP1L, RP11-179A10.2, MARCKSL1P2, OR2B6, ARHGAP6,
FERMT3, NAT8B, GUCY1B1, RAB37, TLR5, RP11-142C4.4, TMEM91, GP1BB, FAM30C, CD226, PARVB, AC007906.1, TRIM58, GSTM5, CFAP161, POC1B, LY6G5C, RD3L, AP003068.18, DAPP1, TEX9, CCDC175, MPL, TRPC2, ELOVL7,
C12orf76, P2RY12, RSU1, GAB3, SLA2, PRUNE1, TRAPPC2, ZNF438, CETN4P, RAP2B, CCT6A3P, ZNF365, TLK1, SH3BGRL2, RPL23AP37, SHOC2, RP11-420K14.2, AC093616.4, RGS18, LMOD3, PLAAT1, KCTD20, MMD, DNAH12, OR2L13,
PF4V1, OR2B2, DRC7, DGKG, UBXN11, NCBP2L, MCEMP1, CEP162, BPIFB3, ZFAND1, ABCC4, SAXO6, SCGB1C2, RP11-673C5.1, HNRNPA1P40, GLA, OST4, CYP2F2P, JSRP1, ADIPOR1, TRBV7-4, PCNP, MLLT3, CCDC18, M1AP,
MFSD1, TRBV5-4, H4C10P, TREML3P, PTGES3L, RNF212B, CABP5, GLYATL2, CRBN, ENPP7P8, MORC1, FAM30B, BARD1, WHAMMP3, ITGB3, PADI4, GPSM3, DIMT1, KLHL6, SRSF6, AQP10, TRBV28, RSPH14, RP1-34B20.4, LSMEM1,
LOXHD1, DDX11L9, LY6G6D, FTH1P20, TRBV7-2, PPBP, PCYT1B, ITGB3BP, TTC33, PRIMPOL, AL356053.1, LAT, RUFY1, ESAM, H3-3A, CENPU, ZGLP1, KCNA3, RPA1, AP1S2, GGTA1P, GCSAML, CEP20, DDX11L16, TP53TG3D,
CCDC7, CNST, ARHGEF9, AF146191.1, STX7, ITM2A, AP000580.1, TRAPPC1, GSTA6P, SNN, GNAZ, RAB27B, SRSF8, NEXN, FLJ42102, CAPN11, RP11-421K23.1, THEM5, FYB1, GRM6, KIF28P, CAPZA2, FKBP1C, ROPN1L, CHRNA2
